# ADI1

Organism: Homo sapiens
Source: miEAA, miRTarBase mature

microRNAs (8):
hsa-miR-340-5p, hsa-miR-5590-3p, hsa-miR-142-5p, hsa-miR-26b-5p, hsa-miR-711, hsa-miR-6816-3p, hsa-miR-4778-3p, hsa-miR-193b-3p
